GO term: histone methacryltransferase activity
Species: Sus scrofa
Database: Gene Ontology annotations
Description: Catalysis of the reaction: 2-methylpropenoyl-CoA + L-lysyl-[protein] = N6-methacrylyl-L-lysyl-[protein] + CoA + H+. Methacryl-CoA is a synonym of 2-methylpropenoyl-CoA.
Identifier: GO:0140218
Synonyms: histone 2-methylpropenoyl transferase activity
Parent terms: is a histone modifying activity
Aspect: molecular function
Evidence codes: IEA electronic annotation

Genes annotated directly (1):
- HAT1 (histone acetyltransferase 1): enables, IEA
